Organism: Homo sapiens
Source: Harmonizome dataset DisGeNET Gene-Disease Associations
Set type: disease
Association: gene-disease associations curated from genetic association studies
Measurement: genetic association by data aggregation from genome-wide association and other genetic association studies

Genes (21):
MLH1 TP53 CDH1 MAP3K20 CRBN TLR4 ALK NOD2 BCL2 ATM MYC MSH6 MYD88 BCL6 JAK2 BCL10 FAS BIRC3 MALT1 PCNA CDKN2A

Gene list: Gastric Lymphoma
Link: https://www.disgenet.org/browser/0/1/0/C0349532
